LINC02472
Homo sapiens, Enrichr library lncHUB lncRNA Co-Expression

Set type: genes whose expression correlates most with the named gene across public RNA-seq samples
Resource: https://amp.pharm.mssm.edu/lnchub/

Genes (100):
ADAD1, ADAMTS3, ADAMTS7, ANKRD60, C16orf82, CAPN6, CBLL2, CCDC154, CCN4, CDH18, CGB1, CGB2, CGB3, CGB5, CGB7, CGB8, CNPY2, COL25A1, CT47A1, CT47A10, CT47A11, CT47A12, CT47A2, CT47A3, CT47A4,
CT47A5, CT47A6, CT47A7, CT47A8, CT47A9, CT47B1, CTXN2, DCAF12L2, DCHS2, EGFL7, FAM163B, FAT3, FMR1NB, FOXR2, FSTL5, GOLGA3, GPR139, HBE1, HSF2BP, IGHMBP2, ITM2A, KCNJ12, KCNK9, KERA, KLHL33,
KRTAP27-1, LRRC17, MAEL, MMP16, MTX3, NAA11, ODAD2, OR10P1, OR2B3, OR4C5, OR51B5, OR51V1, OR5AC2, OR6C2, OR6C3, OR6C65, OR6C68, OR6C75, OR6Q1, OR8H2, PAGE2, PAGE2B, PAGE3, PAGE5, PANX3,
PAX7, PCDH18, PDE1B, PPP4R3C, PRSS35, PTGFR, PTPRN, RBMY1B, RBMY1D, RBMY1E, RHOXF2B, RRP36, TENM3, TESMIN, TEX29, THBS4, TMEM11, TNMD, TUBA3C, USP22, VAX1, WIF1, XAGE5, ZFHX4, ZNF286A
